Gene set: mortality
Species: Homo sapiens
Database: Harmonizome dataset GeneRIF Biological Term Annotations
Description: Is the quantification of the number of deaths is a population. (Experimental Factor Ontology, EFO_0004352)
Set type: biological term
Association: gene-biological term associations from literature-supported statements describing functions of genes
Measurement: association by literature curation

Genes (361):
ABCB1, ACE, ACE2, ACTA1, ADAM17, ADAM33, ADD1, ADIPOQ, ADM, ADRA2A, ADRB1, ADRB2, AFP, AGER, AGT, AGTR1, AGTR2, AGTRAP, AHSG, AKT1, ALAD, ALB, ALCAM, ALPL, ANGPT1,
ANGPT2, AOC3, APC, APLN, APOA1, APOB, APOC3, APOE, AR, ARID1A, ARVCF, ATM, AVP, B2M, B3GAT1, BCHE, BDNF, BGLAP, BHMT, BRAF, BRCA1, BRCA2, C3, C4B, C5AR1,
C9orf72, CALCA, CAPN10, CASR, CAV1, CCL18, CCL2, CCL21, CCL3, CCL5, CCN2, CCND1, CCR2, CCR5, CD14, CD163, CD4, CD40LG, CDH1, CDH2, CDKN1A, CDKN1B, CDKN2A, CDKN2B, CETP,
CFH, CGB3, CHI3L1, CHRM2, CHRNA7, CIITA, CKM, CMA1, CNTN2, COL18A1, COMP, CP, CPT1A, CRP, CRY1, CST3, CTLA4, CTSB, CTSS, CX3CL1, CX3CR1, CXCL10, CXCL12, CXCL16, CXCL2,
CXCL8, CXCR3, CXCR4, CYP1A1, CYP2C19, CYP2D6, DOCK8, DRD2, EDN1, ELN, EPO, ERBB2, ERG, ESM1, ESR1, ESRRA, ESRRG, F2, F2RL3, F3, F5, F7, FABP1, FABP3, FABP4,
FAS, FCGR2A, FCGR3B, FCN2, FGA, FGB, FGF2, FGF21, FGF23, FGG, FLT1, FSHR, FST, FTO, GCG, GDF15, GFAP, GGT1, GGT2P, GH1, GHRL, GNA12, GNA13, GNAQ, GP6,
GPT, GPX1, GRN, GSN, GSTM1, GSTP1, GSTT1, GYS1, HAMP, HAVCR2, HBA1, HGF, HIF1A, HLA-B, HLA-C, HLA-DPB1, HLA-DRB1, HLA-E, HMGB1, HMOX1, HNF1A, HP, HSPA1A, HSPA4, HTR2A,
HTR2C, ICAM1, IFNA2, IFNA8, IFNG, IFNL3, IGF1, IGF1R, IGF2, IGF2-AS, IGFBP1, IGFBP2, IGFBP3, IL10, IL10RA, IL12B, IL13, IL17A, IL18, IL1A, IL1B, IL1RN, IL3, IL33, IL33R,
IL4, IL4R, IL6, IL6R, IL7R, INHA, INHBA, INHBB, INHBC, INS, IRAK1, IRS2, JAK2, JPH2, KAT2B, KCNH1, KCNJ11, KDM6A, KIR2DS1, KIR2DS2, KL, KLK3, LAMC2, LCN2, LEP,
LEPR, LGALS3, LMNA, LNPEP, LPA, LTA, LTBP2, MADCAM1, MAGED4B, MAP3K14, MASP2, MBL2, MGP, MIF, MIR122, MIR208B, MIR210, MIR499A, MMP1, MMP2, MMP3, MMP7, MMP9, MPL, MPO,
MPST, MTHFR, MUTYH, MYD88, NBN, NDUFA13, NEDD4L, NFE2L2, NFKB1, NGFR, NOD2, NOS1, NOS1AP, NOS2, NOS3, NPPA, NPPB, NR1H3, OPRM1, PAPPA, PENK, PFN1, PGR, PIK3CA, PLA1A,
PLAT, PLAU, PLAUR, PLG, PNMT, PON1, PPARA, PPARD, PPARG, PRDX4, PRL, PROC, PROCR, PTGDS, PTGS2, PTH, PTPN22, PTX3, RBP4, RELA, REN, RETN, RFC1, RNASEL, RUNX3,
S100A12, S100A8, S100A9, S100B, SAA1, SAA2, SCGN, SCN5A, SDC1, SELE, SELENOF, SELL, SELP, SERPINE1, SFTPB, SHBG, SIRT1, SLC11A1, SMAD3, SMN1, SPTAN1, SREBF1, ST2, STAT3, TCF7L2,
TERT, TFRC, TGFA, TGFB1, TGM2, THBD, THPO, TICAM1, TIMP1, TLR1, TLR2, TLR3, TLR4, TMPRSS2, TNF, TNFRSF10D, TNFRSF11B, TNFRSF1A, TNFRSF6B, TNFRSF8, TNFSF10, TNFSF12, TNNI1, TNNI3, TNNT2,
TP53, TREM1, TRIM37, TTR, UCP2, UGT1A, UNC93B1, VCAM1, VEGFA, WNK1, XRCC5
